regulation of transforming growth factor beta receptor signaling pathway (GO:0017015)
Homo sapiens, miEAA, GO Annotations indirect mature

microRNAs (660):
hsa-let-7a-3p, hsa-let-7a-5p, hsa-let-7b-3p, hsa-let-7b-5p, hsa-let-7c-5p, hsa-let-7d-5p, hsa-let-7e-5p, hsa-let-7f-1-3p, hsa-let-7f-2-3p, hsa-let-7f-5p, hsa-let-7g-5p, hsa-let-7i-5p, hsa-miR-1-3p, hsa-miR-100-5p, hsa-miR-101-3p, hsa-miR-103a-3p, hsa-miR-106a-3p, hsa-miR-106a-5p, hsa-miR-106b-5p, hsa-miR-107, hsa-miR-1178-5p, hsa-miR-1182, hsa-miR-1185-1-3p, hsa-miR-1185-2-3p, hsa-miR-1207-5p,
hsa-miR-122-3p, hsa-miR-122-5p, hsa-miR-1224-3p, hsa-miR-1225-3p, hsa-miR-1228-3p, hsa-miR-1228-5p, hsa-miR-122b-3p, hsa-miR-1231, hsa-miR-1233-3p, hsa-miR-1233-5p, hsa-miR-1234-3p, hsa-miR-124-3p, hsa-miR-1244, hsa-miR-1249-5p, hsa-miR-1252-3p, hsa-miR-1255a, hsa-miR-1255b-5p, hsa-miR-1256, hsa-miR-125a-3p, hsa-miR-125a-5p, hsa-miR-125b-5p, hsa-miR-126-5p, hsa-miR-1260b, hsa-miR-1264, hsa-miR-1266-3p,
hsa-miR-1267, hsa-miR-1271-3p, hsa-miR-1273h-5p, hsa-miR-1278, hsa-miR-128-3p, hsa-miR-1287-5p, hsa-miR-129-5p, hsa-miR-1293, hsa-miR-1304-5p, hsa-miR-130a-3p, hsa-miR-130b-3p, hsa-miR-132-3p, hsa-miR-1324, hsa-miR-134-3p, hsa-miR-135b-3p, hsa-miR-136-3p, hsa-miR-142-5p, hsa-miR-143-3p, hsa-miR-144-3p, hsa-miR-144-5p, hsa-miR-145-3p, hsa-miR-145-5p, hsa-miR-1468-3p, hsa-miR-146a-5p, hsa-miR-146b-3p,
hsa-miR-147b-3p, hsa-miR-148a-3p, hsa-miR-148b-3p, hsa-miR-149-3p, hsa-miR-153-3p, hsa-miR-154-5p, hsa-miR-155-5p, hsa-miR-15a-3p, hsa-miR-15a-5p, hsa-miR-15b-5p, hsa-miR-16-5p, hsa-miR-17-5p, hsa-miR-181a-5p, hsa-miR-181b-5p, hsa-miR-181c-5p, hsa-miR-181d-5p, hsa-miR-182-5p, hsa-miR-1827, hsa-miR-183-5p, hsa-miR-185-3p, hsa-miR-185-5p, hsa-miR-186-3p, hsa-miR-186-5p, hsa-miR-188-5p, hsa-miR-18a-3p,
hsa-miR-18a-5p, hsa-miR-18b-5p, hsa-miR-1909-3p, hsa-miR-1914-5p, hsa-miR-192-3p, hsa-miR-192-5p, hsa-miR-193b-3p, hsa-miR-195-5p, hsa-miR-196a-3p, hsa-miR-197-3p, hsa-miR-1972, hsa-miR-1976, hsa-miR-198, hsa-miR-199a-3p, hsa-miR-199a-5p, hsa-miR-199b-3p, hsa-miR-199b-5p, hsa-miR-19a-3p, hsa-miR-19b-3p, hsa-miR-200a-3p, hsa-miR-200b-3p, hsa-miR-200c-5p, hsa-miR-202-3p, hsa-miR-203a-3p, hsa-miR-204-5p,
hsa-miR-205-5p, hsa-miR-206, hsa-miR-20a-5p, hsa-miR-20b-5p, hsa-miR-21-3p, hsa-miR-21-5p, hsa-miR-211-5p, hsa-miR-2110, hsa-miR-2115-3p, hsa-miR-212-3p, hsa-miR-214-3p, hsa-miR-215-3p, hsa-miR-215-5p, hsa-miR-216a-5p, hsa-miR-217-5p, hsa-miR-218-5p, hsa-miR-219a-1-3p, hsa-miR-219b-5p, hsa-miR-221-3p, hsa-miR-223-3p, hsa-miR-223-5p, hsa-miR-224-5p, hsa-miR-2276-5p, hsa-miR-2355-5p, hsa-miR-23a-3p,
hsa-miR-23b-5p, hsa-miR-24-3p, hsa-miR-25-3p, hsa-miR-25-5p, hsa-miR-2682-3p, hsa-miR-26a-5p, hsa-miR-26b-5p, hsa-miR-27a-3p, hsa-miR-27b-3p, hsa-miR-296-3p, hsa-miR-299-3p, hsa-miR-299-5p, hsa-miR-29b-1-5p, hsa-miR-29b-3p, hsa-miR-300, hsa-miR-301a-3p, hsa-miR-301b-3p, hsa-miR-302a-3p, hsa-miR-302a-5p, hsa-miR-302b-3p, hsa-miR-302c-3p, hsa-miR-302d-3p, hsa-miR-302e, hsa-miR-30a-5p, hsa-miR-30b-3p,
hsa-miR-30b-5p, hsa-miR-30c-1-3p, hsa-miR-30c-2-3p, hsa-miR-30c-5p, hsa-miR-30d-5p, hsa-miR-31-5p, hsa-miR-3120-3p, hsa-miR-3120-5p, hsa-miR-3122, hsa-miR-3143, hsa-miR-3151-5p, hsa-miR-3153, hsa-miR-3167, hsa-miR-3173-3p, hsa-miR-3180, hsa-miR-3180-3p, hsa-miR-3180-5p, hsa-miR-3184-3p, hsa-miR-3190-3p, hsa-miR-3196, hsa-miR-32-5p, hsa-miR-320e, hsa-miR-323a-3p, hsa-miR-324-3p, hsa-miR-324-5p,
hsa-miR-325, hsa-miR-329-3p, hsa-miR-335-5p, hsa-miR-339-5p, hsa-miR-33a-3p, hsa-miR-342-5p, hsa-miR-34a-3p, hsa-miR-34a-5p, hsa-miR-34c-5p, hsa-miR-3529-3p, hsa-miR-3605-3p, hsa-miR-361-5p, hsa-miR-3613-3p, hsa-miR-3613-5p, hsa-miR-3614-3p, hsa-miR-3616-5p, hsa-miR-3617-5p, hsa-miR-3619-5p, hsa-miR-362-3p, hsa-miR-3621, hsa-miR-363-3p, hsa-miR-363-5p, hsa-miR-3651, hsa-miR-3652, hsa-miR-3659,
hsa-miR-3661, hsa-miR-3662, hsa-miR-3664-3p, hsa-miR-3666, hsa-miR-3667-5p, hsa-miR-367-3p, hsa-miR-3679-3p, hsa-miR-3680-3p, hsa-miR-3682-3p, hsa-miR-3689a-3p, hsa-miR-3689b-3p, hsa-miR-3689c, hsa-miR-3689d, hsa-miR-3691-3p, hsa-miR-371a-5p, hsa-miR-371b-5p, hsa-miR-372-3p, hsa-miR-372-5p, hsa-miR-373-3p, hsa-miR-373-5p, hsa-miR-374a-3p, hsa-miR-374a-5p, hsa-miR-374b-3p, hsa-miR-374b-5p, hsa-miR-375-3p,
hsa-miR-376a-3p, hsa-miR-376a-5p, hsa-miR-378a-5p, hsa-miR-381-3p, hsa-miR-382-5p, hsa-miR-3913-5p, hsa-miR-3914, hsa-miR-3923, hsa-miR-3929, hsa-miR-3934-5p, hsa-miR-3937, hsa-miR-3938, hsa-miR-3973, hsa-miR-421, hsa-miR-422a, hsa-miR-424-5p, hsa-miR-425-3p, hsa-miR-425-5p, hsa-miR-4257, hsa-miR-4259, hsa-miR-4265, hsa-miR-4266, hsa-miR-4270, hsa-miR-4271, hsa-miR-4272,
hsa-miR-4279, hsa-miR-4283, hsa-miR-4287, hsa-miR-4290, hsa-miR-4295, hsa-miR-4296, hsa-miR-4297, hsa-miR-4300, hsa-miR-431-5p, hsa-miR-4322, hsa-miR-4325, hsa-miR-4421, hsa-miR-4425, hsa-miR-4430, hsa-miR-4433a-3p, hsa-miR-4436b-3p, hsa-miR-4441, hsa-miR-4446-3p, hsa-miR-4446-5p, hsa-miR-4447, hsa-miR-4454, hsa-miR-4457, hsa-miR-4458, hsa-miR-4468, hsa-miR-4469,
hsa-miR-4472, hsa-miR-4477a, hsa-miR-4478, hsa-miR-448, hsa-miR-4480, hsa-miR-4483, hsa-miR-4489, hsa-miR-4492, hsa-miR-4495, hsa-miR-4498, hsa-miR-449a, hsa-miR-449b-5p, hsa-miR-4500, hsa-miR-4502, hsa-miR-4505, hsa-miR-450a-1-3p, hsa-miR-450b-5p, hsa-miR-452-5p, hsa-miR-4524a-5p, hsa-miR-4524b-5p, hsa-miR-4528, hsa-miR-4533, hsa-miR-454-3p, hsa-miR-455-5p, hsa-miR-4632-5p,
hsa-miR-4635, hsa-miR-4639-5p, hsa-miR-4643, hsa-miR-4645-5p, hsa-miR-4648, hsa-miR-4652-3p, hsa-miR-4654, hsa-miR-4656, hsa-miR-4662a-5p, hsa-miR-4666a-3p, hsa-miR-4668-5p, hsa-miR-4670-3p, hsa-miR-4672, hsa-miR-4673, hsa-miR-4684-5p, hsa-miR-4685-3p, hsa-miR-4687-3p, hsa-miR-4690-5p, hsa-miR-4695-5p, hsa-miR-4697-3p, hsa-miR-4698, hsa-miR-4706, hsa-miR-4713-5p, hsa-miR-4715-5p, hsa-miR-4716-3p,
hsa-miR-4722-3p, hsa-miR-4723-5p, hsa-miR-4725-3p, hsa-miR-4728-5p, hsa-miR-4729, hsa-miR-4746-3p, hsa-miR-4747-3p, hsa-miR-4749-3p, hsa-miR-4749-5p, hsa-miR-4752, hsa-miR-4757-5p, hsa-miR-4760-5p, hsa-miR-4763-3p, hsa-miR-4768-3p, hsa-miR-4768-5p, hsa-miR-4769-3p, hsa-miR-4769-5p, hsa-miR-4775, hsa-miR-4779, hsa-miR-4781-5p, hsa-miR-4783-5p, hsa-miR-4789-5p, hsa-miR-4795-3p, hsa-miR-4795-5p, hsa-miR-4796-3p,
hsa-miR-4799-5p, hsa-miR-483-3p, hsa-miR-484, hsa-miR-485-5p, hsa-miR-486-3p, hsa-miR-486-5p, hsa-miR-491-5p, hsa-miR-494-3p, hsa-miR-495-3p, hsa-miR-495-5p, hsa-miR-497-5p, hsa-miR-499b-5p, hsa-miR-5001-5p, hsa-miR-5002-5p, hsa-miR-5008-5p, hsa-miR-503-3p, hsa-miR-503-5p, hsa-miR-505-3p, hsa-miR-505-5p, hsa-miR-507, hsa-miR-5088-3p, hsa-miR-5089-3p, hsa-miR-5089-5p, hsa-miR-510-3p, hsa-miR-510-5p,
hsa-miR-511-5p, hsa-miR-513a-5p, hsa-miR-515-5p, hsa-miR-518a-5p, hsa-miR-519a-3p, hsa-miR-519b-3p, hsa-miR-519c-3p, hsa-miR-519d-3p, hsa-miR-519e-5p, hsa-miR-520a-3p, hsa-miR-520b-3p, hsa-miR-520c-3p, hsa-miR-520d-3p, hsa-miR-520d-5p, hsa-miR-520e-3p, hsa-miR-520f-5p, hsa-miR-520g-3p, hsa-miR-520h, hsa-miR-523-3p, hsa-miR-524-5p, hsa-miR-526b-3p, hsa-miR-526b-5p, hsa-miR-527, hsa-miR-539-5p, hsa-miR-542-5p,
hsa-miR-543, hsa-miR-544a, hsa-miR-545-3p, hsa-miR-545-5p, hsa-miR-548a-3p, hsa-miR-548aa, hsa-miR-548ag, hsa-miR-548ai, hsa-miR-548aj-5p, hsa-miR-548ap-3p, hsa-miR-548ar-3p, hsa-miR-548au-3p, hsa-miR-548av-3p, hsa-miR-548aw, hsa-miR-548az-3p, hsa-miR-548az-5p, hsa-miR-548ba, hsa-miR-548c-3p, hsa-miR-548e-3p, hsa-miR-548f-3p, hsa-miR-548f-5p, hsa-miR-548g-3p, hsa-miR-548g-5p, hsa-miR-548m, hsa-miR-548t-3p,
hsa-miR-548t-5p, hsa-miR-548x-5p, hsa-miR-550a-3-5p, hsa-miR-550a-3p, hsa-miR-550a-5p, hsa-miR-550b-2-5p, hsa-miR-551b-5p, hsa-miR-557, hsa-miR-5581-5p, hsa-miR-5582-3p, hsa-miR-5582-5p, hsa-miR-5589-5p, hsa-miR-5591-5p, hsa-miR-562, hsa-miR-5680, hsa-miR-5683, hsa-miR-5688, hsa-miR-5689, hsa-miR-569, hsa-miR-5692a, hsa-miR-5697, hsa-miR-5698, hsa-miR-5699-3p, hsa-miR-570-5p, hsa-miR-5700,
hsa-miR-5701, hsa-miR-5702, hsa-miR-571, hsa-miR-573, hsa-miR-574-3p, hsa-miR-574-5p, hsa-miR-578, hsa-miR-5787, hsa-miR-582-3p, hsa-miR-590-3p, hsa-miR-590-5p, hsa-miR-591, hsa-miR-595, hsa-miR-605-3p, hsa-miR-605-5p, hsa-miR-6072, hsa-miR-6074, hsa-miR-6077, hsa-miR-6081, hsa-miR-6090, hsa-miR-6125, hsa-miR-616-3p, hsa-miR-616-5p, hsa-miR-6165, hsa-miR-624-3p,
hsa-miR-629-5p, hsa-miR-630, hsa-miR-631, hsa-miR-633, hsa-miR-641, hsa-miR-642a-3p, hsa-miR-642a-5p, hsa-miR-642b-3p, hsa-miR-644a, hsa-miR-646, hsa-miR-647, hsa-miR-6501-5p, hsa-miR-6505-3p, hsa-miR-6512-5p, hsa-miR-6513-5p, hsa-miR-6515-3p, hsa-miR-652-3p, hsa-miR-656-3p, hsa-miR-658, hsa-miR-663a, hsa-miR-663b, hsa-miR-665, hsa-miR-670-3p, hsa-miR-6715a-3p, hsa-miR-6715b-3p,
hsa-miR-6721-5p, hsa-miR-6722-3p, hsa-miR-6726-5p, hsa-miR-6727-3p, hsa-miR-6731-3p, hsa-miR-6731-5p, hsa-miR-6733-5p, hsa-miR-6734-3p, hsa-miR-6735-3p, hsa-miR-6735-5p, hsa-miR-6739-5p, hsa-miR-6742-5p, hsa-miR-6744-3p, hsa-miR-6744-5p, hsa-miR-6745, hsa-miR-6747-3p, hsa-miR-675-5p, hsa-miR-6754-5p, hsa-miR-6756-5p, hsa-miR-6759-5p, hsa-miR-6760-3p, hsa-miR-6760-5p, hsa-miR-6765-5p, hsa-miR-6766-5p, hsa-miR-6768-5p,
hsa-miR-6773-3p, hsa-miR-6776-5p, hsa-miR-6777-5p, hsa-miR-6778-5p, hsa-miR-6779-5p, hsa-miR-6780a-5p, hsa-miR-6780b-5p, hsa-miR-6781-3p, hsa-miR-6781-5p, hsa-miR-6785-5p, hsa-miR-6788-5p, hsa-miR-6790-3p, hsa-miR-6793-3p, hsa-miR-6794-5p, hsa-miR-6795-3p, hsa-miR-6796-5p, hsa-miR-6797-5p, hsa-miR-6799-5p, hsa-miR-6801-5p, hsa-miR-6807-5p, hsa-miR-6808-5p, hsa-miR-6816-5p, hsa-miR-6817-5p, hsa-miR-6819-3p, hsa-miR-6821-3p,
hsa-miR-6823-5p, hsa-miR-6825-5p, hsa-miR-6826-3p, hsa-miR-6827-5p, hsa-miR-6833-3p, hsa-miR-6833-5p, hsa-miR-6838-5p, hsa-miR-6840-3p, hsa-miR-6842-3p, hsa-miR-6845-3p, hsa-miR-6847-5p, hsa-miR-6851-5p, hsa-miR-6864-3p, hsa-miR-6867-3p, hsa-miR-6867-5p, hsa-miR-6870-5p, hsa-miR-6872-3p, hsa-miR-6873-3p, hsa-miR-6877-3p, hsa-miR-6877-5p, hsa-miR-6878-5p, hsa-miR-6879-5p, hsa-miR-6883-5p, hsa-miR-6884-5p, hsa-miR-6887-3p,
hsa-miR-6889-5p, hsa-miR-6891-3p, hsa-miR-6891-5p, hsa-miR-6892-3p, hsa-miR-6893-5p, hsa-miR-6894-5p, hsa-miR-7-1-3p, hsa-miR-7-2-3p, hsa-miR-7-5p, hsa-miR-708-5p, hsa-miR-7106-5p, hsa-miR-7107-5p, hsa-miR-7108-5p, hsa-miR-7111-5p, hsa-miR-7113-3p, hsa-miR-7152-5p, hsa-miR-7153-3p, hsa-miR-7154-3p, hsa-miR-7160-5p, hsa-miR-7162-3p, hsa-miR-744-5p, hsa-miR-759, hsa-miR-760, hsa-miR-761, hsa-miR-762,
hsa-miR-764, hsa-miR-765, hsa-miR-766-5p, hsa-miR-7843-5p, hsa-miR-7844-5p, hsa-miR-7847-3p, hsa-miR-7854-3p, hsa-miR-7974, hsa-miR-7977, hsa-miR-802, hsa-miR-8061, hsa-miR-8062, hsa-miR-8076, hsa-miR-8085, hsa-miR-8485, hsa-miR-873-5p, hsa-miR-876-5p, hsa-miR-877-3p, hsa-miR-887-5p, hsa-miR-888-5p, hsa-miR-889-3p, hsa-miR-920, hsa-miR-92a-2-5p, hsa-miR-92a-3p, hsa-miR-92b-3p,
hsa-miR-93-3p, hsa-miR-93-5p, hsa-miR-933, hsa-miR-937-5p, hsa-miR-940, hsa-miR-942-5p, hsa-miR-944, hsa-miR-96-3p, hsa-miR-98-3p, hsa-miR-98-5p
